Organism: Homo sapiens
Source: Harmonizome dataset GO Cellular Component Annotations 2023
Set type: cellular component
Association: gene-cellular component associations from curated gene annotations
Measurement: association by literature curation

Genes (69):
- ADRB2 (adrenoceptor beta 2)
- AP2A1 (adaptor related protein complex 2 subunit alpha 1)
- AP2A2 (adaptor related protein complex 2 subunit alpha 2)
- AP2B1 (adaptor related protein complex 2 subunit beta 1)
- AP2M1 (adaptor related protein complex 2 subunit mu 1)
- AP2S1 (adaptor related protein complex 2 subunit sigma 1)
- APOB (apolipoprotein B)
- APOE (apolipoprotein E)
- AREG (amphiregulin)
- AVP (arginine vasopressin)
- AVPR2 (arginine vasopressin receptor 2)
- BTC (betacellulin)
- CD207 (CD207 molecule)
- CD3D (CD3 delta subunit of T-cell receptor complex)
- CD3G (CD3 gamma subunit of T-cell receptor complex)
- CD4 (CD4 molecule)
- CD74 (CD74 molecule)
- CD9 (CD9 molecule)
- CFTR (CF transmembrane conductance regulator)
- CHRM2 (cholinergic receptor muscarinic 2)
- CLTC (clathrin heavy chain)
- EGF (epidermal growth factor)
- EGFR (epidermal growth factor receptor)
- EPGN (epithelial mitogen)
- EREG (epiregulin)
- F3 (coagulation factor III, tissue factor)
- FCGR1A (Fc gamma receptor Ia)
- FCGR1BP (Fc gamma receptor Ib, pseudogene)
- FZD2 (frizzled class receptor 2)
- FZD4 (frizzled class receptor 4)
- FZD5 (frizzled class receptor 5)
- GNAO1 (G protein subunit alpha o1)
- HBEGF (heparin binding EGF like growth factor)
- HLA-DPA1 (major histocompatibility complex, class II, DP alpha 1)
- HLA-DQA1 (major histocompatibility complex, class II, DQ alpha 1)
- HLA-DQA2 (major histocompatibility complex, class II, DQ alpha 2)
- HLA-DQB2 (major histocompatibility complex, class II, DQ beta 2)
- HLA-DRA (major histocompatibility complex, class II, DR alpha)
- HLA-DRB1 (major histocompatibility complex, class II, DR beta 1)
- HLA-DRB3 (major histocompatibility complex, class II, DR beta 3)
- HLA-DRB4 (major histocompatibility complex, class II, DR beta 4)
- HLA-DRB5 (major histocompatibility complex, class II, DR beta 5)
- IGF2R (insulin like growth factor 2 receptor)
- IL7R (interleukin 7 receptor)
- KIAA0319 (KIAA0319)
- LDLR (low density lipoprotein receptor)
- LDLRAP1 (low density lipoprotein receptor adaptor protein 1)
- LRP2 (LDL receptor related protein 2)
- M6PR (mannose-6-phosphate receptor, cation dependent)
- RAB35 (RAB35, member RAS oncogene family)
- RAB5A (RAB5A, member RAS oncogene family)
- ROR2 (ROR family WNT receptor 2)
- SCARB2 (scavenger receptor class B member 2)
- SH3GL2 (SH3 domain containing GRB2 like 2, endophilin A1)
- SLC18A3 (solute carrier family 18 member A3)
- SLC2A8 (solute carrier family 2 member 8)
- SYT1 (synaptotagmin 1)
- SYT2 (synaptotagmin 2)
- SYT9 (synaptotagmin 9)
- TFRC (transferrin receptor)
- TGFA (transforming growth factor alpha)
- TGOLN2 (trans-golgi network protein 2)
- TYRP1 (tyrosinase related protein 1)
- VAMP2 (vesicle associated membrane protein 2)
- VAMP3 (vesicle associated membrane protein 3)
- VAMP4 (vesicle associated membrane protein 4)
- VAMP7 (vesicle associated membrane protein 7)
- VAMP8 (vesicle associated membrane protein 8)
- WNT5A (Wnt family member 5A)

Gene list: clathrin-coated endocytic vesicle membrane
The lipid bilayer surrounding a clathrin-coated endocytic vesicle. (Gene Ontology, GO_0030669)
Link: http://amigo.geneontology.org/amigo/term/GO:0030669
